Pathway: Fructose Metabolism
Species: Homo sapiens
Database: PathWhiz, Enrichment Map gene sets
Identifier: PW122616

Genes (4):
ppsA eno tpiA PRKG1
